Organism: Homo sapiens
Source: Harmonizome dataset HMDB Metabolites of Enzymes
Set type: metabolite
Association: protein-metabolite associations by manual literature curation
Measurement: association by literature curation

Genes (108):
STAC3, CDC42BPG, PCYT1A, AKAP13, CDC42BPB, RASGRP2, MOGAT2, MYO9B, DGKG, DGKA, SGMS1, GAL3ST1, DGKB, PRKD1, MOGAT3, CHPT1, PLCG1, TRPC3, DGAT2, CDC42BPA, LIPC, PLCE1, RAF1, PNPLA2, RASSF1,
ROCK2, PRKCD, PRKCI, KSR1, DGAT2L6, ARHGAP45, DAGLB, ARHGAP29, PLCH2, RAPGEF2, LIPF, CDS2, PLEKHM3, BRAF, DGAT1, UNC13A, PNLIPRP2, VAV2, PLCD1, PLPP1, RASGRP4, GMIP, PRKD3, RASGRP1, AGK,
PRKCE, PRKCA, UNC13B, PNPLA3, PLCZ1, DGKH, PLCB1, DAGLA, TRPC7, DGKE, MOGAT1, PRKCZ, PNLIPRP1, PLCB4, PRKCH, PLPP2, VAV3, TRPC6, LIPE, AWAT1, PRKCG, DEF8, ROCK1, ARHGEF28, PNLIP,
PRKD2, AWAT2, PLCD4, CIT, PLCB2, CEL, SLC27A1, PLPP3, PNPLA4, PLCB3, DGKI, SGMS2, DGKD, DGKK, CDIPT, PITPNM1, PLCD3, PRKCB, CDS1, ARAF, KSR2, LPL, PRKCQ, PLCH1, PNLIPRP3,
PLEKHM1, DGKQ, LIPG, TNS2, PLCG2, ARHGEF2, UNC13C, PGS1

Gene set: DG(18:2n6/0:0/20:4n3)
Link: http://www.hmdb.ca/metabolites/HMDB56292
